Organism: Candida dubliniensis CD36
Source: Gene Ontology annotations
Aspect: biological process
Evidence codes: IEA electronic annotation

Genes annotated directly (1):
- AFL1 (inositol polyphosphate kinase): acts upstream of or within, IEA

Further genes annotated to more specific terms (2):
CDC24, CD36_60210

GO term: regulation of bipolar cell growth
Any process that modulates the frequency, rate or extent of bipolar cell growth, polarized growth from both ends of a cell.
Identifier: GO:0051516
Parent terms: is a regulation of unidimensional cell growth
Regulates: regulates bipolar cell growth
Child terms with annotated genes: negative regulation of bipolar cell growth (1); positive regulation of bipolar cell growth (1)
